Disease: morphine dependence
Species: Rattus norvegicus
Database: Alliance of Genome Resources disease annotations
Description: An opiate dependence that involves the continued use of morphine despite despite problems related to use of the substance.
Identifier: DOID:2560
Synonyms: morphine abuse; morphine addiction
Parent terms: is a opiate dependence
Evidence codes: IDA direct assay; IEA electronic annotation; IEP expression pattern; IMP mutant phenotype

Associated genes (33):
- Ncam1 (neural cell adhesion molecule 1): marker, IEP PMID:15673448
- Cartpt (CART prepropeptide): marker, IEP PMID:26955782
- Pnoc (prepronociceptin): implicated, IMP PMID:10980274 | marker, IEP PMID:10224316; IEP PMID:11498977
- Ngf (nerve growth factor): marker, IEP PMID:22871918
- Gad1 (glutamate decarboxylase 1): marker, IEP PMID:15673448
- Mapk3 (mitogen activated protein kinase 3): implicated, IDA PMID:19052216; IDA PMID:29024786
- Dlg4 (discs large MAGUK scaffold protein 4): marker, IEP PMID:20938337
- Adra2a (adrenoceptor alpha 2A): marker, IEP PMID:9105684
- Grin1 (glutamate ionotropic receptor NMDA type subunit 1): marker, IEP PMID:20938337
- Fosb (FosB proto-oncogene, AP-1 transcription factor subunit): marker, IEP PMID:23185589; IEP PMID:33592274; IEP PMID:19324071 | implicated, IDA PMID:31442272
- Gria1 (glutamate ionotropic receptor AMPA type subunit 1): marker, IEP PMID:15287884; IEP PMID:16775132; IEP PMID:24201449; 4 more | implicated, IMP PMID:31863796; IMP PMID:25716866; IMP PMID:22072679
- Nr3c2 (nuclear receptor subfamily 3, group C, member 2): implicated, IMP PMID:22304485
- Drd2 (dopamine receptor D2): marker, IEP PMID:18276072
- Arc (activity-regulated cytoskeleton-associated protein): implicated, IMP PMID:21549764; IMP PMID:25746394
- Pdyn (prodynorphin): marker, IEP PMID:15976090
- Nps (neuropeptide S): implicated, IDA PMID:23684726
- Bdnf (brain-derived neurotrophic factor): marker, IEP PMID:32428531; IEP PMID:21872672; IEP PMID:28940732; 1 more
- Nr3c1 (nuclear receptor subfamily 3, group C, member 1): implicated, IDA PMID:27618384
- Ago2 (argonaute RISC catalytic component 2): marker, IEP PMID:23927484
- Comt (catechol-O-methyltransferase): implicated via orthology, IEA based on COMT (Hsa)
- Grin2b (glutamate ionotropic receptor NMDA type subunit 2B): marker, IEP PMID:20938337
- Ntrk2 (neurotrophic receptor tyrosine kinase 2): marker, IEP PMID:28940732 | implicated, IMP PMID:32860885
- Dbi (diazepam binding inhibitor, acyl-CoA binding protein): marker, IEP PMID:15950760
- Bcl2 (BCL2, apoptosis regulator): marker, IEP PMID:24906198
- Mapk1 (mitogen activated protein kinase 1): implicated, IDA PMID:19052216; IDA PMID:29024786
- Fadd (Fas associated via death domain): implicated, IDA PMID:21088039
- Mc4r (melanocortin 4 receptor): marker, IEP PMID:8794897
- Gria2 (glutamate ionotropic receptor AMPA type subunit 2): implicated, IMP PMID:37190555
- Bax (BCL2 associated X, apoptosis regulator): implicated, IDA PMID:24906198
- Pomc (proopiomelanocortin): marker, IEP PMID:8883945; IEP PMID:6268419
- Fos (Fos proto-oncogene, AP-1 transcription factor subunit): marker, IEP PMID:12225868 | implicated, IDA PMID:27053349; IMP PMID:10998122
- Creb1 (cAMP responsive element binding protein 1): marker, IEP PMID:19108758; IEP PMID:19324071 | implicated, IDA PMID:19052216; IDA PMID:27053349; IDA PMID:29024786
- Npsr1 (neuropeptide S receptor 1): marker, IEP PMID:23684726
